GO0008409 5 3 exonuclease activity
Mus musculus, miEAA, miRWalk GO mature

microRNAs (2):
mmu-miR-17-5p mmu-miR-301b-3p
